GOMF_PROTON_TRANSPORTING_ATP_SYNTHASE_ACTIVITY_ROTATIONAL_MECHANISM
Mus musculus, MSigDB 2026.2.Mm, GO molecular function

proton-transporting ATP synthase activity, rotational mechanism

Exact source: GO:0046933

Members (15):
- Atg5lrt (ATP synthase, H+ transporting, mitochondrial F0 complex, subunit G, retrotransposed)
- Atp5f1a (ATP synthase F1 subunit alpha)
- Atp5f1b (ATP synthase F1 subunit beta)
- Atp5f1c (ATP synthase F1 subunit gamma)
- Atp5f1d (ATP synthase F1 subunit delta)
- Atp5f1e (ATP synthase F1 subunit epsilon)
- Atp5me (ATP synthase membrane subunit e)
- Atp5mf (ATP synthase membrane subunit f)
- Atp5mg (ATP synthase membrane subunit g)
- Atp5pb (ATP synthase peripheral stalk-membrane subunit b)
- Atp5pd (ATP synthase peripheral stalk subunit d)
- Atp5pf (ATP synthase peripheral stalk subunit F6)
- Atp5po (ATP synthase peripheral stalk subunit OSCP)
- mt-Atp6 (ATP synthase 6, mitochondrial)
- mt-Atp8 (ATP synthase 8, mitochondrial)
